# TG(20:3(5Z,8Z,11Z)/20:4(8Z,11Z,14Z,17Z)/22:2(13Z,16Z))

Organism: Homo sapiens
Source: Harmonizome dataset HMDB Metabolites of Enzymes
Set type: metabolite
Association: protein-metabolite associations by manual literature curation
Measurement: association by literature curation

Genes (34):
- LPL (lipoprotein lipase)
- APOA5 (apolipoprotein A5)
- APOC3 (apolipoprotein C3)
- LIPA (lipase A, lysosomal acid type)
- LIPE (lipase E, hormone sensitive type)
- CETP (cholesteryl ester transfer protein)
- LIPF (lipase F, gastric type)
- CPT1A (carnitine palmitoyltransferase 1A)
- MOGAT1 (monoacylglycerol O-acyltransferase 1)
- P4HB (prolyl 4-hydroxylase subunit beta)
- CPT2 (carnitine palmitoyltransferase 2)
- MGLL (monoglyceride lipase)
- PNPLA4 (patatin like domain 4, phospholipase and triacylglycerol lipase)
- PNLIPRP2 (pancreatic lipase related protein 2 (gene/pseudogene))
- CPT1B (carnitine palmitoyltransferase 1B)
- PNLIPRP1 (pancreatic lipase related protein 1)
- LIPC (lipase C, hepatic type)
- APOA4 (apolipoprotein A4)
- LIPG (lipase G, endothelial type)
- DGAT1 (diacylglycerol O-acyltransferase 1)
- APOA1 (apolipoprotein A1)
- CEL (carboxyl ester lipase)
- PLB1 (phospholipase B1)
- APOB (apolipoprotein B)
- PNLIP (pancreatic lipase)
- CES1 (carboxylesterase 1)
- MOGAT3 (monoacylglycerol O-acyltransferase 3)
- MOGAT2 (monoacylglycerol O-acyltransferase 2)
- DGAT2 (diacylglycerol O-acyltransferase 2)
- CD36 (CD36 molecule (CD36 blood group))
- PNPLA3 (patatin like domain 3, 1-acylglycerol-3-phosphate O-acyltransferase)
- MTTP (microsomal triglyceride transfer protein)
- APOE (apolipoprotein E)
- SLC27A1 (solute carrier family 27 member 1)

Link: http://www.hmdb.ca/metabolites/HMDB51327
